Small GTP-binding protein domain
Saccharomyces cerevisiae, YeastEnrichr library InterPro Domains 2019

Set type: genes whose proteins contain a domain or belong to a family

Genes (44):
ARF1, ARF2, ARF3, ARL1, ARL3, CDC42, CIN4, EFT1, EFT2, FUN12, GSP1, GSP2, GUF1, IFM1, MEF1, MEF2, MSS1, MTG2, RAS1, RAS2, RBG1, RBG2, RHB1, RHO1, RHO2,
RHO3, RHO4, RHO5, RIA1, RSR1, SAR1, SEC4, TEM1, TUF1, VPS21, YPT1, YPT10, YPT11, YPT31, YPT32, YPT52, YPT53, YPT6, YPT7
